microRNA set: positive regulation of phospholipase C-activating G protein-coupled receptor signaling pathway (GO:1900738)
Species: Mus musculus
Database: miEAA, GO Annotations indirect mature

microRNAs (1):
- mmu-miR-7b-5p
